Organism: Mus musculus
Source: miEAA, miRTarBase mature

microRNAs (8):
mmu-miR-297b-3p mmu-miR-466a-3p mmu-miR-466d-3p mmu-miR-466e-3p mmu-miR-467g mmu-miR-669a-3-3p mmu-miR-669a-3p mmu-miR-669o-3p

microRNA set: Sipa1l1
